# amphid sheath cell

Organism: Pristionchus pacificus
Source: WormBase anatomy annotations

sheath cell of amphid sensillum.

Genes expressed here (1):
- Ppa-obi-1: WBPaper00045871

Identifier: WBbt:0006754
Parent terms: is a neuronal sheath cell
